Set: Motor Cortex-cluster-LAMP5+ CARM1P1+ Layer 3 Glutamatergic Neuron
Species: Homo sapiens
Database: Enrichr library Azimuth 2023
Set type: marker genes of a cell type
Resource: https://azimuth.hubmapconsortium.org/

Genes (9):
- PLXDC2 (plexin domain containing 2)
- LAMP5 (lysosome associated membrane protein 5)
- BMPR1B (bone morphogenetic protein receptor type 1B)
- FMN1 (formin 1)
- MOXD1 (monooxygenase DBH like 1)
- RYR2 (ryanodine receptor 2)
- SLC38A11 (solute carrier family 38 member 11)
- CARM1LP (coactivator associated arginine methyltransferase 1 like, pseudogene)
- SYT2 (synaptotagmin 2)
